Pancreatitis
Homo sapiens, Enrichr library PhenGenI Association 2021

Set type: genes mapped to variants associated with a trait
Resource: https://www.ncbi.nlm.nih.gov/gap/phegeni

Genes (21):
- ADAMTS18 (ADAM metallopeptidase with thrombospondin type 1 motif 18)
- CDC20 (cell division cycle 20)
- CPA2 (carboxypeptidase A2)
- ELOVL1 (ELOVL fatty acid elongase 1)
- FAM194C (family with sequence similarity 194 member C)
- FHIT (fragile histidine triad diadenosine triphosphatase)
- HLA-DQA2 (major histocompatibility complex, class II, DQ alpha 2)
- KLF7 (KLF transcription factor 7)
- LOC101928923 (uncharacterized LOC101928923)
- LOC101929279 (uncharacterized LOC101929279)
- MORC4 (MORC family CW-type zinc finger 4)
- MTCO3P1 (MT-CO3 pseudogene 1)
- NAP1L4P2 (nucleosome assembly protein 1 like 4 pseudogene 2)
- NEB (nebulin)
- PDLIM5 (PDZ and LIM domain 5)
- PRSS1 (serine protease 1)
- PWWP3B (PWWP domain containing 3B)
- RPS26P35 (ribosomal protein S26 pseudogene 35)
- SAMD12-AS1 (SAMD12 antisense RNA 1)
- SBSPON (somatomedin B and thrombospondin type 1 domain containing)
- ZNF701 (zinc finger protein 701)
